GABPA (GA binding protein transcription factor subunit alpha)
Homo sapiens, ChEA3 tissue library, muscle

Content: genes co-expressed with the factor in samples of this tissue

Co-expressed genes (300):
SP3, TRUB1, ZBTB33, NUDT21, CGGBP1, EXOC5, KCTD3, PRPF40A, SMARCAD1, IMPACT, RB1, PRELID3B, LRRC40, WDR48, SLC25A24, POT1, TOPBP1, XPO1, MIER3, AGGF1, MATR3, PRPF39, SMAD5, SMARCA5, PPP4R3A,
DHX40, GOPC, PPP4R2, RBM27, LRRC58, CMTR2, ZDHHC20, FAM76B, HAUS6, FAR1, CTDSPL2, ZBTB41, MIB1, NOL11, MIS18BP1, DEK, AGPS, MOB1A, BCLAF1, POLR2B, ZZZ3, GTF2A1, MED23, DCK, TNPO1,
DR1, HNRNPR, DIS3, WDR35, MANEA, DESI2, ETAA1, PKN2, TASOR, GLCE, ZNF184, SET, API5, FIGNL1, ZMYM1, SOCS4, UBTD2, TMPO, USP1, KBTBD6, FBXL3, CCSAP, C21orf91, HNRNPC, UBA6,
DCAF17, ERI2, SPAST, APAF1, U2SURP, TOP2B, IPO8, ETNK1, CDC42, CREB1, NUCKS1, FKTN, ATP11B, KLHL9, MCMBP, SNX16, TOPORS, SUZ12, SACM1L, WDHD1, DPY19L4, SIRT1, WDR36, NUP160, TTK,
TAF5, ZNF322, ARHGAP19, DNAJB14, SLC30A9, ELMOD2, NPM1, FMR1, NEMP1, SUV39H2, EIF3E, CHML, PDS5A, NRAS, SRSF1, SMC3, PRKD3, DHX9, WASHC4, NUP133, LEMD3, G2E3, CSNK1G3, G3BP1, B3GLCT,
ZBTB6, LRRCC1, CCNE2, CCNT1, GPR180, CDC23, BBS10, ZDHHC17, RBM12, MAN1A2, MASTL, ZMYM4, THOC2, TFAM, ZNF24, HMMR, ATF2, ZNF12, EPC2, CAAP1, PAXBP1, NUP58, SHLD2, ARL6IP1, AMD1,
CNOT6, EXOC1, FUBP1, GTF3C4, THAP12, CAND1, FAM199X, ZNF654, SLC71A1, FPGT, DDX20, GMPS, KIF20B, PPAT, RNF2, SUPT16H, RNGTT, CIP2A, SF3B1, RLIM, BBS7, CEP120, ZBTB1, WDR75, KLHL15,
ECT2, DNAJC9, NUP54, INTS8, ACBD3, IPMK, CTNNB1, ZNF845, RAB11FIP2, NBN, FBXO28, PIGK, KIF15, BORA, TMX1, KRAS, PALB2, CBX3, MTF2, CENPE, CBFB, CEP57, DCP2, RECQL, SMIM15,
MSH2, HEATR1, STT3B, ABCE1, NDFIP2, HNRNPK, NDC1, RLIG1, HNRNPF, CD2AP, SLF1, GLMN, TM9SF3, SMC4, AEBP2, AASDH, ZNF146, ASB7, ARL6IP6, AASDHPPT, CHIC1, RAP2A, SYNCRIP, TMF1, RFWD3,
CCP110, NCKAP1, ANKRD13C, TAF9B, ACAP2, RALGPS2, ANAPC4, KIF11, ZNF300, COG3, HSPA14, STIM2, OBI1, CCDC88A, CRNKL1, CHUK, PHF6, SIKE1, APPBP2, CENPI, POLR1F, BBX, WAPL, C3orf38, TXNDC16,
AQR, VMA21, NCAPG, SUDS3, TMED7, RAB28, GMCL1, MTREX, NUP107, SNRNP48, NECTIN3, SPIN1, SASS6, SDE2, PLK4, PNRC2, C5orf34, CCDC14, PRMT9, PRMT3, ZWILCH, CNOT8, RBM26, RRM1, ZNF180,
DNA2, ALG10, TCF12, NUF2, SLC30A6, NUP155, SCML2, TMTC3, SPTLC1, GPBP1, DCLRE1A, ELP1, ZFP1, RYK, RNF138, PAQR3, DEPDC1, FNDC3A, LANCL1, ZNF260, CENPU, SMC6, RBM39, SMC2, SNX4
